KMT2B (lysine methyltransferase 2B)
Homo sapiens, ChEA3 tissue library, osteoblast

Content: genes co-expressed with the factor in samples of this tissue

Co-expressed genes (300):
TAF1C, BAZ2A, ACIN1, AKAP17A, RP4-583P15.15, SRRM2, GGA3, NEURL4, INPPL1, FAM229A, GIGYF1, PBX2, HDAC7, FAM193B, FBRSL1, SH2B1, KLHL17, BICRA, FHIP2B, RANBP10, CRAMP1, CLK2, TMEM94, ZNF276, NLGN2,
TEPSIN, TMEM259, FBRS, CLDN15, MLLT6, AGAP3, STK36, ATN1, ZDHHC8, INPP5E, MAU2, CLASRP, SPPL2B, AGER, GBA2, SNRNP70, DMWD, LRRC75B, GFOD3P, PAQR6, NISCH, ACAP3, DENND4B, SYNGAP1, SETD1B,
SUGP2, TYK2, HDAC10, ANAPC2, AHDC1, KHNYN, TUBGCP6, PPIL2, SIN3B, SAFB2, SLC12A9, RTEL1-TNFRSF6B, YJEFN3, STX16, ENGASE, CEL, LZTS2, SAP25, LIME1, LPAR2, ZNF316, SETD1A, WDR6, ZNF512B, WDR91,
MINK1, TJAP1, VPS9D1, MSL1, KAT2A, GPSM1, USP21, JMJD7-PLA2G4B, NXF1, CDK5RAP3, CORO6, D2HGDH, MROH6, CYBC1, KDM2A, MC1R, DUSP8P5, ASB16, TBC1D3L, TNK2, PRR12, TBKBP1, CRTC1, LENG8, TEN1-CDK3,
SGSH, RAB11FIP3, ZNF692, LCAT, CROCC, CNOT12, CDK10, ZNF865, KMT2D, MBD1, CBLN3, MAN2C1, BRD4, EML3, REPIN1, RHBDF1, ATXN7L2, MST1, SRCAP, TMEM198B, TAFAZZIN, PHKA2, SFSWAP, OSBPL7, ANKRD13D,
LRCH4, PCNX3, CAPN3, SLC26A11, MICALL2, DMPK, TNRC18, RNF44, LRRC14, CHKB, PRPF40B, ATXN2L, PLA2G4B, USP20, TESK1, LTB4R2, DGKQ, MTA1, CRTC2, RHOT2, MMP25, AGAP4, ATP13A1, KIFC2, ZC3H7B,
MAPK8IP3, MBD6, LZTR1, RP11-958N24.1, AFG3L1P, TUBG2, P2RY11, EP400, PLA2G6, SCRIB, TTC31, AGAP5, RP5-966M1.6, SPG7, ZNF767P, ZSWIM8, CBARP, LTB4R, RP11-793H13.10, AC234582.1, PILRB, NPR2, REC8, KCNIP2, AP000347.4,
PLXNB2, GLI4, TAOK2, PCSK4, CREBBP, ZNF862, CCNL2, SIRT3, RBM5, ERBB2, TMEM63A, PLXNB1, GGT7, PRR14, ZGLP1, PLD2, PTPN23, DVL3, ENTREP3, AHSA2P, CAPN15, TRPV1, LDB1, CD248, NSUN5P1,
AC093838.4, ZNF783, PLIN4, COL16A1, SEMA4G, PHF12, STIMATE-MUSTN1, YJU2B, HP1BP3, IKBKB, ZFTRAF1, SELENON, CSNK1D, CC2D1A, TNS2, GDPD3, ATG16L2, GRIPAP1, SLC75A1, ECE1, ASIC3, GTF2IRD1, AGRN, CDAN1, GNB3,
CLSTN3, DUS1L, MOB3C, SLC7A6OS, SMPD3, IDUA, DLG4, SEC31B, PRICKLE4, PRRC2B, PRELID3A, CCDC57, GPR153, SORBS3, SLC26A6, TCIRG1, MTMR9LP, POM121, RP11-274B21.3, OR13C2, C15orf62, MIDN, RP11-5A19.5, ADHFE1, SLC12A4,
TNRC6A, ZFP36L1, WDR90, CCDC120, FRS3, CPSF1, TMEM175, MLXIP, WASH6P, FAM20C, CPT1B, PHLDB1, RBM6, PRR5, CSNK1E, SGSM3, CACTIN, MST1P2, NADK, RP11-574K11.31, SH3BP2, CHKB-CPT1B, MIGA2, IRF2BPL, MAMDC4,
ZNF384, ZFP41, TMEM86B, WASH7P, RBPMS, PAN2, PGS1, HOXD13, RPL32P3, STX4, TSC2, ATG4B, ARSA, SAMD4B, TM9SF4, SIX5, AP000347.2, CALCOCO1, UPF1, SAFB, PPP1R9B, LPIN3, TAPBP, SPIN2A, KMT5C
